generalized anxiety disorder
Rattus norvegicus, Alliance of Genome Resources disease annotations

An anxiety disorder that is characterized by long-lasting anxiety that is not focused on any one object or situation.

Identifier: DOID:14320
Parent terms: is a anxiety disorder
Evidence codes: IEA electronic annotation

Associated genes (6):
- Nr3c1 (nuclear receptor subfamily 3, group C, member 1): implicated via orthology, IEA based on nr3c1 (Dre)
- Htr1b (5-hydroxytryptamine receptor 1B): implicated via orthology, IEA based on HTR1B (Hsa)
- Zfp462 (zinc finger protein 462): implicated via orthology, IEA based on Zfp462 (Mmu)
- Gper1 (G protein-coupled estrogen receptor 1): marker via orthology, IEA based on GPER1 (Hsa)
- Slc6a4 (solute carrier family 6 member 4): implicated via orthology, IEA based on SLC6A4 (Hsa), SerT (Dme)
- Htr1a (5-hydroxytryptamine receptor 1A): implicated via orthology, IEA based on 5-HT1B (Dme)
